# MP:0000539 distended urinary bladder

Organism: Mus musculus
Source: Enrichr library MGI Mammalian Phenotype 2017
Set type: genes associated with a phenotype

Genes (16):
- Aga (aspartylglucosaminidase)
- Ar (androgen receptor)
- Cacna2d1 (calcium channel, voltage-dependent, alpha2/delta subunit 1)
- Chrm3 (cholinergic receptor, muscarinic 3, cardiac)
- Chrna3 (cholinergic receptor, nicotinic, alpha polypeptide 3)
- Dhcr7 (7-dehydrocholesterol reductase)
- Dmtf1 (cyclin D binding myb like transcription factor 1)
- Gstk1 (glutathione S-transferase kappa 1)
- Hpse2 (heparanase 2)
- Htr3a (5-hydroxytryptamine (serotonin) receptor 3A)
- Mcoln1 (mucolipin 1)
- Neu1 (neuraminidase 1)
- Nmnat2 (nicotinamide nucleotide adenylyltransferase 2)
- Sgsh (N-sulfoglucosamine sulfohydrolase (sulfamidase))
- TP63
- Uox (urate oxidase)
